Organism: Rattus norvegicus
Source: Rat Genome Database disease ontology annotations
Evidence codes: ISO sequence orthology

Genes annotated directly (13):
- Nras (NRAS proto-oncogene, GTPase): ISO from ClinVar PMID:10821536
- Arid1a (AT-rich interaction domain 1A): ISO from ClinVar PMID:24436047
- Tp73 (tumor protein p73): ISO from CTD PMID:21245298
- Pik3ca (phosphatidylinositol-4,5-bisphosphate 3-kinase, catalytic subunit alpha): ISO from ClinVar PMID:15647370
- Pax3 (paired box 3): ISO from CTD; ISO from OMIM; ISO PMID:15313887; 1 more
- Bcor (BCL6 co-repressor): ISO from ClinVar PMID:26138366
- Wwtr1 (WW domain containing transcription regulator 1): ISO from CTD PMID:31494105
- Foxo1 (forkhead box O1): ISO from CTD; ISO from ClinVar; ISO from OMIM
- Cdkn2a (cyclin-dependent kinase inhibitor 2A): ISO from ClinVar PMID:10491434
- Pax7 (paired box 7): ISO from CTD; ISO from OMIM; ISO from ClinVar PMID:25741868
- Ctcf (CCCTC-binding factor): ISO from ClinVar PMID:24130125
- Fbxw7 (F-box and WD repeat domain containing 7): ISO from ClinVar PMID:24436047
- Smarca4 (SWI/SNF related BAF chromatin remodeling complex subunit ATPase 4): ISO from ClinVar PMID:21163964

Disease: alveolar rhabdomyosarcoma
A form of RHABDOMYOSARCOMA occurring mainly in adolescents and young adults, affecting muscles of the extremities, trunk, orbital region, etc. It is extremely malignant, metastasizing widely at an early stage. Few cures have been achieved and the prognosis is poor. 'Alveolar' refers to its microscopic appearance simulating the cells of the respiratory alveolus. (Holland et al., Cancer Medicine, 3d ed, p2188)
Identifier: DOID:4051
Synonyms: alveolar childhood rhabdomyosarcoma; alveolar rhabdomyosarcomas; FOXO1-RELATED CONDITION; pediatric alveolar rhabdomyosarcoma; rhabdomyosarcoma 2; RMS2
Parent terms: is a rhabdomyosarcoma
